Gene set: Phosphate bond hydrolysis by NTPDase proteins
Species: Homo sapiens
Database: Harmonizome dataset Reactome Pathways 2024
Link: https://reactome.org/PathwayBrowser/#/R-HSA-8850843
Set type: pathway
Association: protein-pathway associations from curated pathways
Measurement: association by literature curation

Genes (8):
ENTPD4 ENTPD5 ENTPD3 ENTPD8 ENTPD6 ENTPD2 ENTPD7 ENTPD1
